# MAP2K1

Organism: Homo sapiens
Source: miEAA, NPInter mature

microRNAs (68):
- hsa-miR-1178-3p
- hsa-miR-124-3p
- hsa-miR-1263
- hsa-miR-1272
- hsa-miR-1284
- hsa-miR-1290
- hsa-miR-1322
- hsa-miR-150-3p
- hsa-miR-154-3p
- hsa-miR-15a-3p
- hsa-miR-15b-3p
- hsa-miR-16-1-3p
- hsa-miR-195-3p
- hsa-miR-2110
- hsa-miR-2115-3p
- hsa-miR-218-2-3p
- hsa-miR-224-3p
- hsa-miR-300
- hsa-miR-302c-3p
- hsa-miR-3143
- hsa-miR-3150a-3p
- hsa-miR-3153
- hsa-miR-3159
- hsa-miR-3163
- hsa-miR-3167
- hsa-miR-3168
- hsa-miR-3171
- hsa-miR-3201
- hsa-miR-330-3p
- hsa-miR-335-3p
- hsa-miR-369-3p
- hsa-miR-374a-3p
- hsa-miR-374b-3p
- hsa-miR-381-3p
- hsa-miR-424-3p
- hsa-miR-4269
- hsa-miR-4310
- hsa-miR-485-3p
- hsa-miR-487a-3p
- hsa-miR-491-3p
- hsa-miR-497-3p
- hsa-miR-498-5p
- hsa-miR-503-5p
- hsa-miR-506-3p
- hsa-miR-513b-5p
- hsa-miR-522-3p
- hsa-miR-541-3p
- hsa-miR-545-3p
- hsa-miR-548a-5p
- hsa-miR-548c-3p
- hsa-miR-548d-3p
- hsa-miR-548h-5p
- hsa-miR-548i
- hsa-miR-548j-5p
- hsa-miR-548p
- hsa-miR-548w
- hsa-miR-577
- hsa-miR-582-3p
- hsa-miR-584-5p
- hsa-miR-590-3p
- hsa-miR-605-5p
- hsa-miR-627-5p
- hsa-miR-655-3p
- hsa-miR-6838-5p
- hsa-miR-876-3p
- hsa-miR-889-3p
- hsa-miR-890
- hsa-miR-93-3p
